microRNA set: Lpcat2b
Species: Mus musculus
Database: miEAA, miRTarBase mature

microRNAs (11):
mmu-miR-15a-5p, mmu-miR-15b-5p, mmu-miR-16-5p, mmu-miR-1907, mmu-miR-1930-5p, mmu-miR-195a-5p, mmu-miR-3093-5p, mmu-miR-3102-3p, mmu-miR-3105-5p, mmu-miR-322-5p, mmu-miR-497a-5p
